Organism: Rattus norvegicus
Source: Rat Genome Database disease ontology annotations
Evidence codes: ISO sequence orthology

Genes annotated directly (4):
- Ncaph2 (non-SMC condensin II complex, subunit H2): ISO from ClinVar PMID:23643385
- Polg (DNA polymerase gamma, catalytic subunit): ISO from ClinVar PMID:11431686; ISO from ClinVar PMID:11555352; ISO from ClinVar PMID:14745080; 1 more
- Rrm2b (ribonucleotide reductase regulatory TP53 inducible subunit M2B): ISO from OMIM; ISO from ClinVar PMID:06; ISO from ClinVar PMID:12859174; 1 more
- Tymp (thymidine phosphorylase): ISO from ClinVar PMID:10852545

Disease: mitochondrial DNA depletion syndrome 8A
A mitochondrial DNA depletion syndrome that is characterized by neonatal hypotonia, lactic acidosis, and neurologic deterioration, and has material basis in autosomal recessive inheritance of homozygous or compound heterozygous mutation in the ribonucleotide reductase regulatory TP53 inducible subunit M2B gene on chromosome 8q22.
Identifier: DOID:0080127
Synonyms: mitochondrial DNA depletion syndrome 8A (encephalomyopathic type with renal tubulopathy); mitochondrial DNA depletion syndrome, encephalomyopathic form, with renal tubulopathy, autosomal recessive; mitochondrial myopathy with sensorimotor polyneuropathy, ophthalmoplegia, and pseudo-obstruction; mitochondrial neurogastrointestinal encephalopathy disease; mitochondrial neurogastrointestinal encephalopathy syndrome; MNGIE Disease
Parent terms: is a autosomal recessive disease; is a intestinal pseudo-obstruction; is a syndrome; is a mitochondrial encephalomyopathy; is a Mitochondrial DNA Depletion Syndrome, MNGIE Type
